Compound: 3-METHOXYCATECHOL
Species: Homo sapiens
Database: DSigDB
Evidence: ChEMBL activity

Targets (7):
- ALDH1A1 (aldehyde dehydrogenase 1 family member A1): Potency 446.7 nM; Potency 1584.6 nM
- ALOX15 (arachidonate 15-lipoxygenase): Potency 794.3 nM
- HPGD (15-hydroxyprostaglandin dehydrogenase): Potency 15848.9 nM
- HSD17B10 (hydroxysteroid 17-beta dehydrogenase 10): Potency 3162.3 nM
- KDM4E (lysine demethylase 4E): Potency 7943.3 nM
- MAPT (microtubule associated protein tau): Potency 14125.4 nM; Potency 25118.9 nM; Potency 11220.2 nM
- TP53 (tumor protein p53): Potency 5011.9 nM; Potency 6309.6 nM
